ODR4 (Homo sapiens): relations recorded in MSigDB transcription factor motif sets

ODR4 has its expression controlled by CREB1; PAX4; SMAD1; SP1; TFDP1.